Disease: sporadic breast cancer
Species: Saccharomyces cerevisiae S288C
Database: Alliance of Genome Resources disease annotations
Description: A breast carcinoma that occurs in people who do not have a family history of that cancer or an inherited change in their DNA that would increase their risk for that cancer.
Identifier: DOID:8029
Parent terms: is a breast carcinoma
Evidence codes: IEA electronic annotation

Associated genes (5):
- MET12 (methylenetetrahydrofolate reductase (NAD(P)H) MET12): implicated via orthology, IEA based on MTHFR (Hsa)
- MET13 (methylenetetrahydrofolate reductase (NAD(P)H) MET13): implicated via orthology, IEA based on MTHFR (Hsa)
- MLH1 (mismatch repair ATPase MLH1): implicated via orthology, IEA based on MLH1 (Hsa)
- PHB1 (prohibitin subunit PHB1): implicated via orthology, IEA based on PHB1 (Hsa)
- TEP1 (putative phosphatidylinositol-3,4,5-trisphosphate 3-phosphatase): implicated via orthology, IEA based on PTEN (Hsa)
